GO term: gap junction channel activity involved in AV node cell-bundle of His cell electrical coupling
Species: Mus musculus
Database: Gene Ontology annotations
Description: A wide pore channel activity that enables a direct cytoplasmic connection from an AV node cell to a bundle of His cell. The gap junction passes electrical signals between the cells contributing to cardiac conduction.
Identifier: GO:0086077
Synonyms: gap junction channel activity involved in atrioventricular node cell-bundle of His cell electrical coupling
Parent terms: is a gap junction channel activity involved in cardiac conduction electrical coupling
Aspect: molecular function
Evidence codes: IBA biological aspect of ancestor; IEA electronic annotation; IMP mutant phenotype; ISO sequence orthology

Genes annotated directly (3):
- Gja5 (gap junction protein, alpha 5): enables, IEA; ISO
- Gjc1 (gap junction protein, gamma 1): enables, IMP PMID:22982984
- Gjd3 (gap junction protein, delta 3): enables, IMP PMID:22982984; IBA
